# abolished 18S rRNA acetylation

Organism: Schizosaccharomyces pombe
Source: PomBase single-locus phenotype annotations

A cellular process phenotype observed in the vegetative growth phase of the life cycle in which the posttranscriptional addition of acetyl groups to residues in an 18S rRNA molecule is abolished.

Genes whose perturbation gives this phenotype (1):
- nat10 (rRNA/tRNA cytidine N-acetyltransferase): nat10-447 (amino_acid_mutation, Not assayed or wild type, Other) PMID:25402480

Identifier: FYPO:0005016
Synonyms: 18S rRNA acetylation abolished; abolished 18S rRNA acetylation during vegetative growth; abolished 18S rRNA acetylation on C1297 and C1815
Parent terms: is a abnormal rRNA modification
